Nail-biting
Homo sapiens, Human Phenotype Ontology gene annotations

Habitual biting of one's own fingernails.

Identifier: HP:0012170
Synonyms: Onychophagia; Onychophagy
Parent terms: is a Compulsive behaviors; is a Self-biting
Child terms with annotated genes: Onychotillomania (1)

Genes with this phenotype in their diseases (4):
- RFX7 (regulatory factor X7): intellectual developmental disorder, autosomal dominant 71, with behavioral abnormalities (OMIM:620330, 1/11)
- KICS2 (KICSTOR subunit 2): autosomal recessive intellectual developmental disorder 83 (OMIM:621100, 1/1)
- PIDD1 (p53-induced death domain protein 1): intellectual developmental disorder, autosomal recessive 75, with neuropsychiatric features and variant lissencephaly (OMIM:619827, 2/12)
- NTRK1 (neurotrophic receptor tyrosine kinase 1): Hereditary sensory and autonomic neuropathy type 4 (ORPHA:642, frequent)

Further genes annotated to more specific terms (1):
- RAI1 (retinoic acid induced 1)
